Gene list: PMC11274073__F11
Species: Homo sapiens
Database: Harmonizome dataset PFOCR Pathway Figure Associations 2024
Description: Therapeutic Potential of Dalbergia pinnata (Lour.) Prain Essential Oil in Alzheimer’s Disease: EEG Signal Analysis In Vivo, SH-SY5Y Cell Model In Vitro, and Network Pharmacology (Pathway Figure Optical Character Recognition, )
Study: PMC11274073
Link: https://pfocr.wikipathways.org/figures/PMC11274073__F11.html
Set type: pathway
Association: protein-pathway associations extracted from figures in published literature
Measurement: association by literature curation

Genes (8):
IL6, IL6R, JAK2, STAT1, STAT3, STAT4, STAT6, TYK2
